Organism: Homo sapiens
Source: miEAA, miRPathDB GO Biological process mature

microRNAs (68):
hsa-miR-381-3p, hsa-miR-133b, hsa-miR-125b-5p, hsa-miR-1-3p, hsa-miR-17-5p, hsa-miR-135a-5p, hsa-miR-376c-3p, hsa-miR-146a-5p, hsa-miR-195-5p, hsa-miR-200b-3p, hsa-miR-199a-5p, hsa-miR-152-3p, hsa-miR-503-5p, hsa-miR-892b, hsa-miR-300, hsa-miR-223-3p, hsa-miR-205-5p, hsa-miR-96-5p, hsa-miR-29b-3p, hsa-miR-200c-3p, hsa-miR-185-5p, hsa-miR-221-3p, hsa-miR-22-3p, hsa-miR-4495, hsa-miR-301a-5p,
hsa-miR-31-3p, hsa-miR-128-3p, hsa-miR-181b-5p, hsa-miR-497-5p, hsa-miR-139-5p, hsa-miR-124-3p, hsa-miR-494-3p, hsa-miR-130a-3p, hsa-miR-29a-3p, hsa-miR-574-3p, hsa-miR-378a-3p, hsa-miR-663a, hsa-miR-148a-3p, hsa-miR-429, hsa-miR-155-5p, hsa-miR-126-3p, hsa-miR-200a-3p, hsa-miR-451a, hsa-miR-199a-3p, hsa-miR-34a-5p, hsa-miR-140-5p, hsa-miR-138-5p, hsa-miR-125a-5p, hsa-miR-21-5p, hsa-miR-143-3p,
hsa-miR-29c-3p, hsa-miR-488-5p, hsa-miR-132-3p, hsa-miR-583, hsa-miR-214-3p, hsa-miR-218-5p, hsa-miR-708-5p, hsa-miR-106a-5p, hsa-miR-203a-3p, hsa-miR-625-3p, hsa-miR-206, hsa-miR-422a, hsa-miR-181a-5p, hsa-miR-101-3p, hsa-miR-145-5p, hsa-miR-146b-5p, hsa-miR-19a-3p, hsa-miR-144-3p

microRNA set: positive regulation of intracellular signal transduction
